# EFHD1

Organism: Homo sapiens
Source: miEAA, NPInter mature

microRNAs (60):
hsa-miR-1207-3p, hsa-miR-125b-2-3p, hsa-miR-1275, hsa-miR-1287-5p, hsa-miR-1292-5p, hsa-miR-136-3p, hsa-miR-144-3p, hsa-miR-149-3p, hsa-miR-16-1-3p, hsa-miR-1912-3p, hsa-miR-194-5p, hsa-miR-2054, hsa-miR-2110, hsa-miR-2116-3p, hsa-miR-214-3p, hsa-miR-22-3p, hsa-miR-26a-1-3p, hsa-miR-26a-2-3p, hsa-miR-298, hsa-miR-30b-3p, hsa-miR-30c-1-3p, hsa-miR-3123, hsa-miR-3126-3p, hsa-miR-3133, hsa-miR-3154,
hsa-miR-3165, hsa-miR-3184-5p, hsa-miR-411-3p, hsa-miR-423-3p, hsa-miR-4265, hsa-miR-4291, hsa-miR-4296, hsa-miR-4316, hsa-miR-4322, hsa-miR-4326, hsa-miR-454-3p, hsa-miR-491-3p, hsa-miR-494-3p, hsa-miR-507, hsa-miR-513b-5p, hsa-miR-516a-3p, hsa-miR-557, hsa-miR-571, hsa-miR-600, hsa-miR-616-3p, hsa-miR-625-3p, hsa-miR-637, hsa-miR-641, hsa-miR-655-3p, hsa-miR-664a-3p,
hsa-miR-665, hsa-miR-668-3p, hsa-miR-7-2-3p, hsa-miR-759, hsa-miR-761, hsa-miR-873-5p, hsa-miR-877-3p, hsa-miR-892b, hsa-miR-934, hsa-miR-940
